Organism: Homo sapiens
Source: Harmonizome dataset NURSA Protein-Protein Interactions
Set type: interacting protein
Association: protein-protein associations by co-occurrence of proteins in complexes recovered using IP-MS
Measurement: protein complex by immuno-precipitation followed by mass spectrometry

Genes (5):
GEMIN4, GEMIN5, SMN1, LIMS2, DNAH7

Gene list: DDX20
DEAD (Asp-Glu-Ala-Asp) box polypeptide 20. DEAD box proteins, characterized by the conserved motif Asp-Glu-Ala-Asp (DEAD), are putative RNA helicases. They are implicated in a number of cellular processes involving alteration of RNA secondary structure such as translation initiation, nuclear and mitochondrial splicing, and ribosome and spliceosome assembly. Based on their distribution patterns, some members of this family are believed to be involved in embryogenesis, spermatogenesis, and cellular growth and division. This gene encodes a DEAD box protein, which has an ATPase activity and is a component of the survival of motor neurons (SMN) complex. This protein interacts directly with SMN, the spinal muscular atrophy gene product, and may play a catalytic role in the function of the SMN complex on RNPs. [provided by RefSeq, Jul 2008] (NCBI Entrez Gene Database, 11218)
Link: http://www.ncbi.nlm.nih.gov/gene/11218
